Organism: Homo sapiens
Source: Enrichr library Enrichr Users Contributed Lists 2020
Set type: gene lists contributed by users
Resource: https://maayanlab.cloud/Enrichr

Genes (308):
ACSL5, ADA, ADAMDEC1, ADCY7, AIF1, AIM2, AKNA, ANKRD22, AOAH, APOBEC3B, APOBEC3D, APOBEC3F, APOBEC3G, APOBEC3H, APOL1, APOL2, APOL3, APOL4, APOL6, ARHGAP25, ARHGAP9, ARHGDIB, ARL11, BATF, BCL2A1,
BIN2, BTK, BTLA, BTN2A1, BTN2A2, BTN2A3P, C1QA, C1QB, CASP1, CASP4, CASP5, CCL18, CCL3, CCL3L1, CCL3L3, CCL4, CCL4L1, CCL4L2, CCL5, CCR5, CD160, CD2, CD244, CD247, CD27,
CD300A, CD300LF, CD38, CD3D, CD3G, CD40, CD48, CD53, CD6, CD72, CD74, CD86, CD8A, CD8B, CD8B2, CD96, CIITA, CLEC12A, CLEC2D, CLEC7A, CORO1A, CRLF3, CRTAM, CSF2RB, CST7,
CTLA4, CTSS, CXCL10, CXCL11, CXCL13, CXCL9, CXCR6, CYBB, CYLD, CYTH1, CYTH4, CYTIP, DAPP1, DEF6, DOCK2, DUSP2, DUSP4, EBI3, EFHD2, EMB, EOMES, EPSTI1, FAM78A, FASLG, FCER1G,
FCGR1A, FCGR1BP, FCGR3A, FCGR3B, FCN1, FCN2, FCRL3, FCRL5, FCRL6, GABBR1, GBP1, GBP2, GBP3, GBP4, GBP5, GBP7, GCNT1, GIMAP1, GIMAP4, GIMAP5, GIMAP6, GIMAP7, GIMAP8, GIT2, GMFG,
GMIP, GPR171, GPR18, GPR65, GZMA, GZMB, GZMH, GZMK, HAPLN3, HCK, HCST, HLA-DOB, HLA-DQA1, HLA-DQA2, HLA-DQB1, HLA-DQB2, HLA-DRA, HLA-DRB1, HLA-DRB3, HLA-DRB4, HLA-DRB5, HVCN1, ICAM1, ICAM2, ICOS,
IDO1, IFI30, IFNG, IKZF1, IL10RA, IL15, IL15RA, IL16, IL18BP, IL21R, IL23A, IL2RB, INPP5D, IRF1, IRF8, ISG20, ITGAL, ITGB2, ITK, JAK3, JAKMIP1, KLRC1, KLRC4, KLRC4-KLRK1, KLRD1,
KLRK1, LAG3, LAIR1, LAIR2, LAT2, LCK, LCP1, LCP2, LILRA1, LILRA2, LILRA3, LILRA4, LILRA6, LILRB1, LILRB2, LILRB5, LPXN, LST1, LYN, LYPD5, MAP4K1, MICA, MICB, MLKL, MNDA,
MYO1F, NCF1, NCF1B, NCF1C, NCKAP1L, NCR1, NFATC2, NKG7, NLRC5, NOD2, NUB1, P2RX7, PARVG, PATL2, PDCD1, PIF1, PIK3CD, PIK3R5, PILRB, PLA1A, PLAC8, PLEK, PLEKHO1, PREX1, PRF1,
PRKCB, PRKCH, PSMB10, PSMB8, PSMB9, PSME1, PSME2, PSTPIP1, PSTPIP2, PTPN22, PTPN6, PTPN7, PTPRCAP, PVRIG, PYCARD, PYHIN1, RAC2, RASSF5, RCSD1, RGS10, RGS19, RUNX3, S1PR5, SAMD3, SASH3,
SELPLG, SERPINB9, SH2D1A, SH2D1B, SH2D2A, SH3BP1, SIGLEC10, SIGLEC11, SIGLEC16, SIRPB1, SIRPG, SLA, SLA2, SLAMF7, SLAMF8, SLC2A6, SP110, SP140, SP140L, SRGN, ST8SIA4, STAMBPL1, STAT1, STAT4, STX11,
TAGAP, TAP1, TAP2, TAPBP, TBC1D10C, TBX21, TIFAB, TIGIT, TIPE2, TLR7, TLR8, TNFAIP3, TNFRSF1B, TNFRSF9, TNFSF13B, TOX2, TRA, TRAC, TRAFD1, TRB, TRBC1, TRBC2, TRDV3, TRPV2, TYROBP,
UBE2L6, VAMP5, VAV1, WIPF1, XCL1, XCL2, ZAP70, ZNF831

Gene list: renal rejection
